GO term: sodium ion transmembrane transport
Species: Sus scrofa
Database: Gene Ontology annotations
Description: A process in which a sodium ion is transported from one side of a membrane to the other by means of some agent such as a transporter or pore.
Identifier: GO:0035725
Synonyms: sodium ion membrane transport
Parent terms: is a sodium ion transport; is a monoatomic cation transmembrane transport
Child terms with annotated genes: sodium ion export across plasma membrane (13); sodium ion import across plasma membrane (17)
Aspect: biological process
Evidence codes: IBA biological aspect of ancestor; IEA electronic annotation

Genes annotated directly: involved in, IEA (75):
- ASIC1 (acid sensing ion channel subunit 1)
- ATP1A1 (ATPase Na+/K+ transporting subunit alpha 1)
- ATP1A4 (ATPase Na+/K+ transporting subunit alpha 4)
- ATP1B1 (ATPase Na+/K+ transporting subunit beta 1)
- CACNA1A (calcium voltage-gated channel subunit alpha1 A)
- CACNA1B (calcium voltage-gated channel subunit alpha1 B)
- CACNA1C (calcium voltage-gated channel subunit alpha1 C)
- CACNA1F (calcium voltage-gated channel subunit alpha1 F)
- CACNA1G (calcium voltage-gated channel subunit alpha1 G)
- CACNA1I (calcium voltage-gated channel subunit alpha1 I)
- CNNM4 (cyclin and CBS domain divalent metal cation transport mediator 4)
- GRIN1 (glutamate ionotropic receptor NMDA type subunit 1)
- GRIN2A (glutamate ionotropic receptor NMDA type subunit 2A)
- KCNK1 (potassium two pore domain channel subfamily K member 1)
- KCNK3 (potassium two pore domain channel subfamily K member 3)
- KCNK9 (potassium two pore domain channel subfamily K member 9)
- LOC100620627 (two pore channel protein 2)
- NALCN (sodium leak channel, non-selective)
- NALF1 (NALCN channel auxiliary factor 1)
- OSR1 (odd-skipped related transcription factor 1)
- P2RX7 (purinergic receptor P2X 7)
- PKD2 (polycystin 2, transient receptor potential cation channel)
- PKD2L1 (polycystin 2 like 1, transient receptor potential cation channel)
- SCN1A (sodium voltage-gated channel alpha subunit 1)
- SCN4B (sodium voltage-gated channel beta subunit 4)
- SLC13A1 (solute carrier family 13 member 1)
- SLC13A2 (solute carrier family 13 member 2)
- SLC13A3 (solute carrier family 13 member 3)
- SLC13A4 (solute carrier family 13 member 4)
- SLC13A5 (solute carrier family 13 member 5)
- SLC17A8 (solute carrier family 17 member 8)
- SLC20A2 (solute carrier family 20 member 2)
- SLC23A1 (solute carrier family 23 member 1)
- SLC24A1 (solute carrier family 24 member 1)
- SLC24A2 (solute carrier family 24 member 2)
- SLC24A3 (solute carrier family 24 member 3)
- SLC24A4 (solute carrier family 24 member 4)
- SLC24A5 (solute carrier family 24 member 5)
- SLC28A3 (solute carrier family 28 member 3)
- SLC34A1 (solute carrier family 34 member 1)
- SLC34A2 (solute carrier family 34 member 2)
- SLC34A3 (solute carrier family 34 member 3)
- SLC38A2 (solute carrier family 38 member 2)
- SLC38A5 (solute carrier family 38 member 5)
- SLC41A1 (solute carrier family 41 member 1)
- SLC41A3 (solute carrier family 41 member 3)
- SLC4A10 (solute carrier family 4 member 10)
- SLC4A11 (solute carrier family 4 member 11)
- SLC4A4 (solute carrier family 4 member 4)
- SLC4A7 (solute carrier family 4 member 7)
- SLC4A8 (solute carrier family 4 member 8)
- SLC4A9 (solute carrier family 4 member 9)
- SLC5A10 (solute carrier family 5 member 10)
- SLC5A11 (solute carrier family 5 member 11)
- SLC5A12 (solute carrier family 5 member 12)
- SLC5A2 (solute carrier family 5 member 2)
- SLC5A3 (solute carrier family 5 member 3)
- SLC5A4 (solute carrier family 5 member 4)
- SLC5A8 (solute carrier family 5 member 8)
- SLC5A9 (solute carrier family 5 member 9)
- SLC6A9 (solute carrier family 6 member 9)
- SLC8B1 (solute carrier family 8 member B1)
- SLC9A2 (solute carrier family 9 member A2)
- SLC9A5 (solute carrier family 9 member A5)
- SLC9A7 (solute carrier family 9 member A7)
- SLC9A8 (solute carrier family 9 member A8)
- SLC9A9 (solute carrier family 9 member A9)
- SLC9B2 (solute carrier family 9 member B2)
- TMEM43 (transmembrane protein 43)
- TPCN1 (two pore segment channel 1)
- TPCN2 (two pore segment channel 2)
- TRPM5 (transient receptor potential cation channel subfamily M member 5)
- TRPV3 (transient receptor potential cation channel subfamily V member 3)
- WNK1 (WNK lysine deficient protein kinase 1)
- WNK4 (WNK lysine deficient protein kinase 4)

Genes annotated directly: involved in, IBA (30):
A0A5G2QGH1, ASIC2, ASIC3, ASIC4, ASIC5, LOC110261361, SCN1B, SCN2A, SCN3A, SCN5A, SCN7A, SCN8A, SCN9A, SCNN1D, SLC6A1, SLC6A11, SLC6A12, SLC6A14, SLC6A15, SLC6A17, SLC6A19, SLC6A2, SLC6A20, SLC6A3, SLC6A4,
SLC6A5, SLC6A6, SLC6A7, SLC6A8, SLC8A2

Genes annotated directly: involved in, IBA; IEA (16):
HCN1, HCN2, HCN3, HCN4, SCN10A, SCN11A, SCN3B, SCN4A, SCNN1A, SCNN1B, SCNN1G, SLC12A1, SLC12A2, SLC12A3, SLC8A1, SLC8A3

Further genes annotated to more specific terms (16):
- A0A287AXL4
- ATP12A (ATPase H+/K+ transporting non-gastric alpha2 subunit)
- ATP1A2 (ATPase Na+/K+ transporting subunit alpha 2)
- ATP1A3 (ATPase Na+/K+ transporting subunit alpha 3)
- ATP1B2 (ATPase Na+/K+ transporting subunit beta 2)
- ATP1B3 (ATPase Na+/K+ transporting subunit beta 3)
- ATP4A (ATPase H+/K+ transporting subunit alpha)
- ATP4B (ATPase H+/K+ transporting subunit beta)
- SLC5A1 (solute carrier family 5 member 1)
- SLC5A6 (solute carrier family 5 member 6)
- SLC9A1 (solute carrier family 9 member A1)
- SLC9A3 (solute carrier family 9 member A3)
- SLC9A4 (solute carrier family 9 member A4)
- SLC9A6 (solute carrier family 9 member A6)
- SLC9C1 (solute carrier family 9 member C1)
- TRPM4 (transient receptor potential cation channel subfamily M member 4)
